# Mifepristone

Organism: Homo sapiens
Source: Harmonizome dataset CTD Gene-Chemical Interactions
Set type: chemical
Association: gene-chemical associations by manual literature curation
Measurement: association by literature curation

Genes (128):
PRL, CEBPB, SLC2A5, MUC1, E2F1, SEMA3B, MMP2, IGF1, HPGD, NFE2L2, IL6, HSD11B1, MTOR, HLA-G, TNF, EGFR, SLC2A1, VEGFA, DKK1, MSTN, NR1I2, PTGER2, CYP1A2, FABP4, NQO1,
ABCB11, PGR, RELA, F3, S100G, TH, CCNA2, CYP2A6, BAD, PTGER4, DEFA1, VCAM1, CYP3A4, DIO2, ELF5, GCLM, ARAF, IRAK2, SERPINE1, BDNF, FSHB, MAPK8, CD4, ICAM1, CASP8,
NCOA2, FOXO3, KDR, CFLAR, CCND1, AKT1, IL1A, AR, FAS, CD28, PARP1, IL10, CDK1, HSD11B2, TAT, HSF1, NCOR1, CDKN1B, P2RX3, MAP2K1, PRKCA, IL5, DEFA3, CDKN1A, RRM2,
AHR, ANXA1, IRAK4, CCNE1, ABCC3, CDK2, GRB2, CHEK1, NR1I3, RB1, IL12B, IL17A, MAPK1, CDC25C, RXFP1, PTGS2, FASLG, FASN, NFKB1, IL2, MAPK3, NR3C1, CCL2, GSK3B, BCL2,
LHB, SUMO1, MMP9, NOS2, BCL2L1, PIBF1, CASP3, IL4, ADAMTS1, TLR7, TNFSF10, CYP1A1, HRAS, IFNG, SULT1E1, BAX, PTGER3, CAMP, SEMA3F, CXCL8, PTGER1, GCLC, MKI67, CREBBP, IL1B,
NOS3, EGF, MMP1

Link: http://ctdbase.org/detail.go?type=chem&acc=D015735
